Organism: Homo sapiens
Source: Enrichr library DepMap CRISPR GeneDependency CellLines 2023
Set type: genes whose CRISPR knockout reduces the fitness of a cancer cell line
Resource: https://depmap.org/

Genes (760):
EIF5B, COG7, CDS2, RAB18, HSPA14, C2orf68, CNN2, PAXIP1, STN1, GLRX5, MDM2, DLD, EMC6, AK2, CARS2, EEFSEC, MAPK14, COQ2, KRTAP4-3, PET117, RBFA, MRPL20, LAMTOR1, DNAJB11, MRPL40,
HNRNPA2B1, GTF2I, CDC50A, MICOS10, ADAT2, EMC1, NDUFV1, STAG2, PGLS, LEMD3, IRF4, SNX18, RAB3GAP2, TSC22D2, TXNRD1, BRD2, METTL5, TEDC1, CCND3, ACSL4, HEATR5B, ZNHIT1, LIG1, UBE4B, SUCLA2,
DPM2, MTF1, MRPS15, DERL1, ATG101, UBE2V1, HDIP1, PDSS2, SLF2, TRAPPC13, DPH2, VEZT, CARM1, SMPD4, ANKRD54, MFSD2A, CCDC47, MRPS28, TAF1D, NDUFAF3, ARNT, MRPS33, GOLGA8R, KRAS, BCOR,
TADA1, ANKRD49, ALAD, SP1, C17orf58, TADA3, CS, CEP43, PPCDC, SLC35A1, SMAD7, SUGP2, PSME3, COG6, LTAP1, RPP25L, MRPL2, BCL6, NKTR, NSMCE2, FAF2, DNAJC3, GOLGA8N, MRPS25, ERGIC2,
MRPS18B, SLC3A2, CENPQ, CERS2, TGFBR1, SEC14L1, LAMTOR4, MRPS17, PRCC, BRWD1, CTDSPL2, PARP1, MIPEP, MRPL11, TOX4, PAX5, MBOAT7, ARHGAP11A, MIOS, ELOF1, DHODH, NDUFA2, RAB21, HOXB3, CIT,
SLC7A5, MRPL17, CMIP, MESD, TRIM28, SCYL1, BAP1, TAF11, AUP1, RANBP3, FDFT1, ZMYM3, RABL3, PRKRIP1, UGP2, TEN1, CNOT9, TRNAU1AP, INTS14, NARS2, KIF14, UQCC1, MRPL3, HMGN1, NDUFB4,
TRMT61A, PACS1, MDH2, FUBP1, SDHAF1, BTAF1, PPIH, COA7, OTUB1, YWHAB, STAT5A, RAB5IF, CFDP1, MRPS26, DCPS, MTHFD1, POTEF, KDM5A, ABHD11, NPEPPS, AGPAT5, TPGS1, RNASEH2C, MRPL47, PSTK,
PBX2, RCOR1, WASHC3, FPGS, ALG12, SLC5A3, PPP2R2A, RAD51B, SCAF1, RTRAF, MRPS35, ADSS2, EARS2, SRRD, CHCHD3, SLC25A1, ACTR5, MTA2, DICER1, ATXN7L3, DROSHA, NAMPT, CRAMP1, GDI2, SREBF1,
ZC3H4, MRPL46, CEP295, PEX1, UVRAG, MON2, BCS1L, HEMK2, ITSN2, RPUSD4, MGAT1, ATG9A, GFM1, CCDC22, PDSS1, ANKRD52, WARS2, COMMD6, FDX1, UQCRQ, MAML1, KNTC1, TMEM242, PTAR1, PAN2,
COA3, CNIH4, CDK5RAP3, POU2AF1, RBIS, DNAJB6, ADAT3, INPP5K, TRIT1, BRD7, MRPL19, PLEKHN1, VPS52, TEFM, CD79B, METTL17, PRR12, GLS, MGAT2, TMCC1, EED, MRPL18, COA5, INTS15, KRIT1,
MSL1, PAGR1, USP17L10, PIM2, GATB, IMMT, VPS29, ZZZ3, DPY30, AGFG1, FASTKD5, TSEN34, UMPS, FAM50A, PALB2, UFL1, WDR59, SUPT3H, GART, DLST, LSM14A, ARMH3, TSPYL5, LPCAT3, KRT31,
MRPS6, PPCS, TRMT6, SPCS1, MED7, RAB1A, VPS16, NDUFB8, ALAS1, DYRK1A, PPA2, PARS2, FARS2, CNEP1R1, TRAPPC2L, POLG2, NDUFA8, NCLN, TUBD1, YEATS2, CABIN1, ATP2B1, EXOC4, NDUFA13, BRCA2,
MRPS2, C19orf25, MAP1LC3B, UFM1, RB1CC1, PIM1, MED24, COX10, SUPT20H, SELENOT, SUPT7L, EP300, SLC25A19, TEDC2, ATP5MGL, KPNA2, PTEN, COX15, PRDX1, OXSM, SSBP3, USE1, SPRING1, MRPL16, KRTAP9-6,
ZRANB2, GADD45GIP1, MYBL2, ISCA1, SLC7A11, POLG, TSC2, IMPDH2, PGM3, BEND3, SPATA31A7, ARID2, ALG5, ALG8, RAB7A, SEPSECS, MEF2B, GANAB, LRRC37A3, PEDS1, LIN54, RBSN, LGALS9, RHOA, SEL1L,
SHLD2, PRKCE, TMX2, RNASEH2B, EPS15L1, STT3A, CAMLG, UQCR10, MTCH2, MICOS13, SLC2A1, WNT1, ALG3, NDUFA6, OR2V1, CBFB, SINHCAF, CD19, STEAP3, MRPL13, SLC35A2, ADIPOR1, SEPHS2, C9orf78, SLC71A1,
CNOT11, AARS2, ZNF281, G6PD, VMA21, TAF6L, ATP5PF, TAFAZZIN, UQCRB, RNASEH2A, CD81, CREB1, SDF2, WASHC4, VPS54, SLC33A1, PLAGL2, SDHAF2, DRAP1, NSMCE1, BET1, MRPL51, MED15, PDCD10, ARHGAP45,
MBNL1, MRPL14, OR8A1, RPL41, TSC1, GTF2H5, NXT1, RPIA, MDM4, PSMF1, RBM12, CDK6, MYB, CTDNEP1, ZW10, COX6B1, HMBS, MNT, VPS45, METTL1, RNF40, POGZ, CASC3, RAB10, ACD,
PCYT2, RFK, TUBE1, SETDB1, PTCD1, MYSM1, UQCR11, RER1, UQCC2, SYNCRIP, FH, STARD7, INTS10, USP32, GON4L, XRCC2, ABHD17A, PSMG1, SLC7A1, SETD2, ZNF622, TOP2B, MRPL48, FLVCR1, UNC50,
CYB5B, CTBP2, CHKA, RUNX1, ALG9, TRAF2, CCM2, PBRM1, FOXD4L5, MPI, MMGT1, DDX1, OR4N2, CEPT1, SETD5, ZFC3H1, UXS1, CNOT2, AP1M1, RHOH, XRCC4, SH3GL1, TAF13, SAP130, DHX30,
MRPL12, PI4KB, TCF3, COG4, KRT33A, DHX29, QRSL1, RTTN, KGD4, NSUN4, PHF12, MOGS, DCAF15, NONO, SIK3, H2BC26, TNPO1, MCMBP, MIB1, KRTAP5-1, MED13L, HCCS, APC, CENPP, DPH1,
LDLRAP1, ATIC, EXOC2, EFR3A, LSM12, CDIN1, KRABD5, TIPARP, NDUFS2, RABIF, GCLC, TMEM41B, ALG6, HECTD1, MED19, FBXO11, GGNBP2, HUS1, MANF, CREBBP, SDHB, LRP8, FOXO1, ADIPOR2, ZMYND8,
GALE, PPM1D, ARF6, WDR48, COX18, LEO1, RRP36, MRPS27, COASY, HSD17B10, RERE, GATC, KLF16, MATR3, KDM8, ZNF143, OR1D5, PTDSS1, KIAA2013, SLC25A26, MRPL28, MRPL23, COG5, PEX13, DPH6,
PQBP1, UBL7, NUP58, APEX2, ATF6, PRDM10, TAF5L, MRE11, COQ5, PRKCSH, H1-5, ATP5MC2, COQ7, DAXX, SREBF2, NMNAT1, TMEM147, PIK3R4, POT1, HSD17B12, SPI1, LARS2, GTF3C6, UBE2G2, WDR81,
BARD1, PFAS, TPK1, EXOC8, PPM1G, POLR3D, OST4, EIF5AL1, H1-2, NDUFS1, EPN1, LIAS, COX11, RBM15, CYC1, ELF1, CEP55, PAPOLA, EMC4, ETS1, DPM1, MPDU1, TKT, DPH5, ZC3H13,
MBTPS2, AURKAIP1, SDHA, POLR1G, GCSH, TMEM164, B3GNT2, AGPAT1, PTBP1, SCAF4, TPRKB, DOLK, MRPL42, MRPS31, PRPF39, XRCC1, BRAP, KMT2B, HEATR3, STMN1, COQ3, SRRM2, RBM38, TUFM, NIPBL,
TADA2A, ZNF91, SMARCC1, NDUFA5, ENO1, CAD, NSMCE4A, SLC20A1, EIPR1, PHF23, EZH2, DDX39A, LIPT1, CAB39, MRPS7, COA6, ARPC2, KAT7, NFYA, NOA1, SERF2, BCL2, TRUB2, SLC31A1, ARID1A,
ATP1B3, AHDC1, CHTOP, ZEB2, YTHDF2, LGALS9B, DNAJC16, RAB35, FLCN, DENND4A, MED23, NFKBIA, FKBP1A, SUZ12, FOXP1, EMC2, SSBP1, ALDH18A1, ATP13A1, ARF1, FLI1, DERL2, ATXN2L, NDUFB6, PRORP,
NAA35, PCIF1, UTP14A, RARS2, UROS, PNKP, HARS2, KMT5B, TFAP4, RSRC2, PYM1, DNLZ, NRDC, SCO1, TXNL1, RAB6A, DARS2, BLTP1, EBF1, GET4, CCNT1, CPOX, STK11, SRM, IWS1,
H3C1, EGR2, RUNX1T1, PMM2, TMEM131L, RAB14, TWNK, HNRNPA1, TMEM276, SYK, TBC1D20, TSFM, RC3H1, MRPL24, ATRX, PPP6C, FBXO7, VKORC1L1, NDUFC1, COX6C, RRAGA, DPM3, KDM1A, CKS2, SEC62,
ATP5MG, CSK, VDAC2, DIDO1, TCF4, LENG8, PICALM, RANBP1, COX5B, EIF3K, MRPL58, MRPL15, VPS53, RAB5C, UBE2Q1, EHMT2, ZNF217, ATP5ME, COX4I1, TBL1X, UBE2J1, TMEM208, SCO2, LDLR, DDX31,
ERGIC3, FOXK1, TRMT10C, USP34, MED10, HERPUD1, TRIR, SELENOI, MORF4L1, GSS

Gene list: OCI-LY18
